Organism: Gallus gallus
Source: Gene Ontology annotations
Aspect: biological process
Evidence codes: IEA electronic annotation

Genes annotated directly (1):
- ARG2 (arginase 2): involved in, IEA

GO term: negative regulation of activated CD8-positive, alpha-beta T cell apoptotic process
Any process that stops, prevents or reduces the frequency, rate or extent of activated CD8-positive, alpha-beta T cell apoptotic process.
Identifier: GO:1905403
Synonyms: down regulation of activated CD8-positive, alpha-beta T cell apoptotic process; down regulation of activated CD8-positive, alpha-beta T lymphocyte apoptotic process; down regulation of activated CD8-positive, alpha-beta T-cell apoptotic process; down regulation of activated CD8-positive, alpha-beta T-lymphocyte apoptotic process; down-regulation of activated CD8-positive, alpha-beta T cell apoptotic process; down-regulation of activated CD8-positive, alpha-beta T lymphocyte apoptotic process
Parent terms: is a negative regulation of T cell apoptotic process; is a regulation of activated CD8-positive, alpha-beta T cell apoptotic process
Regulates: negatively regulates activated CD8-positive, alpha-beta T cell apoptotic process
